Respiratory insufficiency
Homo sapiens, Enrichr library PheWeb 2019

Set type: genes mapped to variants associated with a trait
Resource: http://pheweb.sph.umich.edu/

Genes (14):
CCDC198, ARL8B, RPRM, EBF1, EIF5B, NCR1, LRATD2, HDGFL1, ZBTB16, BIN1, INO80D, GRIP1, ADGB, TMEM106B
